# anril

Organism: Homo sapiens
Source: Harmonizome dataset GeneRIF Biological Term Annotations
Set type: biological term
Association: gene-biological term associations from literature-supported statements describing functions of genes
Measurement: association by literature curation

Genes (10):
ADIPOR1 BRAP CARD8 CBX7 CDKN2A CDKN2B CDKN2B-AS1 E2F1 TMEM258 VAMP3
